# StemCell_Mullighan09_39genes

Organism: Homo sapiens
Source: GeneSigDB
Tissue: Stem Cell
Study organism: Human
Platform: affy_U133A
Source paper: PMID 19129520, TableS271

Supplementary Table 27. Genes driving negative enrichment of the B-cell signal transduction gene set in P9906 high-risk ALL.

Genes (38):
- MAP2K1 (mitogen-activated protein kinase kinase 1)
- VAV1 (vav guanine nucleotide exchange factor 1)
- SOS2 (SOS Ras/Rho guanine nucleotide exchange factor 2)
- AKT2 (AKT serine/threonine kinase 2)
- BLNK (B cell linker)
- NFAT5 (nuclear factor of activated T cells 5)
- ITPKB (inositol-trisphosphate 3-kinase B)
- BTK (Bruton tyrosine kinase)
- SYK (spleen associated tyrosine kinase)
- CSK (C-terminal Src kinase)
- NFKBIA (NFKB inhibitor alpha)
- PPP1R13B (protein phosphatase 1 regulatory subunit 13B)
- NFKBIB (NFKB inhibitor beta)
- PIK3CA (phosphatidylinositol-4,5-bisphosphate 3-kinase catalytic subunit alpha)
- ITPKA (inositol-trisphosphate 3-kinase A)
- DAG1 (dystroglycan 1)
- NFKB1 (nuclear factor kappa B subunit 1)
- AKT3 (AKT serine/threonine kinase 3)
- EPHB2 (EPH receptor B2)
- NFKB2 (nuclear factor kappa B subunit 2)
- GRB2 (growth factor receptor bound protein 2)
- NFKBIL1 (NFKB inhibitor like 1)
- SERPINA4 (serpin family A member 4)
- PIK3R1 (phosphoinositide-3-kinase regulatory subunit 1)
- BAD (BCL2 associated agonist of cell death)
- PLCG2 (phospholipase C gamma 2)
- AKT1 (AKT serine/threonine kinase 1)
- MAP2K2 (mitogen-activated protein kinase kinase 2)
- CD19 (CD19 molecule)
- NFKBIE (NFKB inhibitor epsilon)
- MAPK1 (mitogen-activated protein kinase 1)
- LYN (LYN proto-oncogene, Src family tyrosine kinase)
- BCR (BCR activator of RhoGEF and GTPase)
- SHC1 (SHC adaptor protein 1)
- RAF1 (Raf-1 proto-oncogene, serine/threonine kinase)
- PIK3CD (phosphatidylinositol-4,5-bisphosphate 3-kinase catalytic subunit delta)
- PI3 (peptidase inhibitor 3)
- SOS1 (SOS Ras/Rac guanine nucleotide exchange factor 1)
